Cutaneous myxoma
Homo sapiens, Human Phenotype Ontology gene annotations

A myxoma originating in the skin.

Identifier: HP:0030428
Parent terms: is a Neoplasm of the skin

Genes with this phenotype in their diseases (3):
- PRKAR1A (protein kinase cAMP-dependent type I regulatory subunit alpha): Carney complex, type 1 (OMIM:160980, 1/1); Carney complex (ORPHA:1359, frequent)
- PDE11A (phosphodiesterase 11A): Carney complex (ORPHA:1359, frequent)
- GNAS (GNAS complex locus): McCune-Albright syndrome (ORPHA:562, very rare)
